Organism: Xenopus laevis
Source: Alliance of Genome Resources disease annotations
Evidence codes: IEA electronic annotation

Associated genes (51):
- akt1.L (AKT serine/threonine kinase 1 L homeolog): marker via orthology, IEA based on AKT1 (Hsa)
- serpine2.S (serpin peptidase inhibitor, clade E (nexin, plasminogen activator inhibitor type 1), member 2 S homeolog): marker via orthology, IEA based on SERPINE2 (Hsa)
- ep300.S (E1A binding protein p300 S homeolog): marker via orthology, IEA based on EP300 (Hsa)
- mmp1.L (matrix metallopeptidase 1 L homeolog): marker via orthology, IEA based on MMP1 (Hsa)
- chit1.S (chitinase 1 (chitotriosidase) S homeolog): marker via orthology, IEA based on CHIT1 (Hsa)
- smad6.L (SMAD family member 6 L homeolog): marker via orthology, IEA based on SMAD6 (Hsa)
- ptgs2.S (prostaglandin-endoperoxide synthase 2S homeolog): marker via orthology, IEA based on PTGS2 (Hsa)
- smad2.S (SMAD family member 2 S homeolog): marker via orthology, IEA based on SMAD2 (Hsa)
- smad6.2.L (SMAD family member 6, gene 2 L homeolog): marker via orthology, IEA based on SMAD6 (Hsa)
- ntrk2.S (neurotrophic receptor tyrosine kinase 2 S homeolog): marker via orthology, IEA based on NTRK2 (Hsa)
- setd2.L (SET domain containing 2 L homeolog): implicated via orthology, IEA based on SETD2 (Hsa)
- mapt.L (microtubule associated protein tau L homeolog): implicated via orthology, IEA based on MAPT (Hsa)
- hspa1a.S (heat shock protein family A (Hsp70) member 1A S homeolog): implicated via orthology, IEA based on HSPA1A (Hsa)
- hba1.S (hemoglobin subunit alpha 1 S homeolog): marker via orthology, IEA based on HBA1 (Hsa)
- f3.L (coagulation factor III (thromboplastin, tissue factor) L homeolog): marker via orthology, IEA based on F3 (Hsa)
- hba1.L (hemoglobin subunit alpha 1 L homeolog): marker via orthology, IEA based on HBA1 (Hsa)
- brd4.S (bromodomain containing 4 S homeolog): implicated via orthology, IEA based on BRD4 (Hsa)
- cflar.L (CASP8 and FADD like apoptosis regulator L homeolog): marker via orthology, IEA based on CFLAR (Hsa)
- parp1.L (poly(ADP-ribose) polymerase 1 L homeolog): marker via orthology, IEA based on PARP1 (Hsa)
- smad2.L (SMAD family member 2 L homeolog): marker via orthology, IEA based on SMAD2 (Hsa)
- mmp3.L (matrix metallopeptidase 3 L homeolog): marker via orthology, IEA based on MMP3 (Hsa)
- ehmt2.L (euchromatic histone-lysine N-methyltransferase 2 L homeolog): implicated via orthology, IEA based on EHMT2 (Hsa)
- cxcl14.L (chemokine (C-X-C motif) ligand 14 L homeolog): marker via orthology, IEA based on CXCL14 (Hsa)
- serpine2.L (serpin peptidase inhibitor, clade E (nexin, plasminogen activator inhibitor type 1), member 2 L homeolog): marker via orthology, IEA based on SERPINE2 (Hsa)
- smad6.S (SMAD family member 6 S homeolog): marker via orthology, IEA based on SMAD6 (Hsa)
- cflar.S (CASP8 and FADD like apoptosis regulator S homeolog): marker via orthology, IEA based on CFLAR (Hsa)
- rora.S (RAR related orphan receptor A S homeolog): marker via orthology, IEA based on RORA (Hsa)
- mapt.S (microtubule associated protein tau S homeolog): implicated via orthology, IEA based on MAPT (Hsa)
- akt1.S (AKT serine/threonine kinase 1 S homeolog): marker via orthology, IEA based on AKT1 (Hsa)
- apoa1.S (apolipoprotein A-I S homeolog): marker via orthology, IEA based on APOA1 (Hsa)
- fgfr2.L (fibroblast growth factor receptor 2 L homeolog): marker via orthology, IEA based on FGFR2 (Hsa)
- hspa1l.S (heat shock protein family A (Hsp70) member 1 like S homeolog): implicated via orthology, IEA based on HSPA1L (Hsa)
- ntrk2.L (neurotrophic receptor tyrosine kinase 2 L homeolog): marker via orthology, IEA based on NTRK2 (Hsa)
- mmp1.S (matrix metallopeptidase 1 S homeolog): marker via orthology, IEA based on MMP1 (Hsa)
- rora.L (RAR related orphan receptor A L homeolog): marker via orthology, IEA based on RORA (Hsa)
- slc40a1.L (solute carrier family 40 (iron-regulated transporter), member 1 L homeolog): marker via orthology, IEA based on SLC40A1 (Hsa)
- ddr1.S (discoidin domain receptor tyrosine kinase 1 S homeolog): marker via orthology, IEA based on DDR1 (Hsa)
- brd4.L (bromodomain containing 4 L homeolog): implicated via orthology, IEA based on BRD4 (Hsa)
- ep300.L (E1A binding protein p300 L homeolog): marker via orthology, IEA based on EP300 (Hsa)
- setd2.S (SET domain containing 2 S homeolog): implicated via orthology, IEA based on SETD2 (Hsa)
- stat3.L (signal transducer and activator of transcription 3 gene 1 L homeolog): marker via orthology, IEA based on STAT3 (Hsa)
- ddr1.L (discoidin domain receptor tyrosine kinase 1 L homeolog): marker via orthology, IEA based on DDR1 (Hsa)
- f3.S (coagulation factor III (thromboplastin, tissue factor) S homeolog): marker via orthology, IEA based on F3 (Hsa)
- hba2.S (hemoglobin subunit alpha 2 S homeolog): marker via orthology, IEA based on HBA2 (Hsa)
- apoa1.L (apolipoprotein A-I L homeolog): marker via orthology, IEA based on APOA1 (Hsa)
- ptgs2.L (prostaglandin-endoperoxide synthase 2 L homeolog): marker via orthology, IEA based on PTGS2 (Hsa)
- fgfr2.S (fibroblast growth factor receptor 2 S homeolog): marker via orthology, IEA based on FGFR2 (Hsa)
- hba2.L (hemoglobin subunit alpha 2 L homeolog): marker via orthology, IEA based on HBA2 (Hsa)
- hspa1a.L (heat shock protein family A (Hsp70) member 1A L homeolog): implicated via orthology, IEA based on HSPA1A (Hsa)
- tert.L (telomerase reverse transcriptase L homeolog): implicated via orthology, IEA based on TERT (Hsa)
- slc40a1.S (solute carrier family 40 (iron-regulated transporter), member 1 S homeolog): marker via orthology, IEA based on SLC40A1 (Hsa)

Disease: idiopathic pulmonary fibrosis
A pulmonary fibrosis that is characterized by scarring of the lung characterized by stiffness in the lungs and makes it difficult to breathe.
Identifier: DOID:0050156
Synonyms: cryptogenic fibrosing alveolitis; familial idiopathic pulmonary fibrosis; fibrocystic pulmonary dysplasia; fibrocystic pulmonary dysplasias; Idiopathic Fibrosing Alveolitis, Chronic Form; idiopathic pulmonary fibroses
Parent terms: is a autosomal dominant disease; is a pulmonary fibrosis
